Organism: Gallus gallus
Source: Gene Ontology annotations
Aspect: cellular component
Evidence codes: IBA biological aspect of ancestor; IEA electronic annotation; ISS sequence or structural similarity

Genes annotated directly (5):
- ADGB (androglobin): is active in, IBA | located in, IEA
- CFAP65 (cilia and flagella associated protein 65): located in, IEA; ISS
- CFAP69 (cilia and flagella associated protein 69): is active in, IBA | located in, IEA
- LRRC46 (leucine rich repeat containing 46): is active in, IEA
- SPEF2: is active in, IBA

Genes annotated directly: located in, IEA (30):
- A0A8V0YN14
- CALM1 (calmodulin 1)
- CCDC34 (coiled-coil domain containing 34)
- CFAP45 (cilia and flagella associated protein 45)
- CFAP58 (cilia and flagella associated protein 58)
- DNAH17 (dynein axonemal heavy chain 17)
- DNAH7 (dynein axonemal heavy chain 7)
- DNAH8 (dynein axonemal heavy chain 8)
- DNAJB13 (DnaJ heat shock protein family (Hsp40) member B13)
- DNALI1 (dynein axonemal light intermediate chain 1)
- ENKUR (enkurin, TRPC channel interacting protein)
- GAS8 (growth arrest specific 8)
- HSPD1 (heat shock protein family D (Hsp60) member 1)
- HYAL3 (hyaluronoglucosaminidase 3)
- IFT172 (intraflagellar transport 172)
- IFT27 (intraflagellar transport 27)
- IFT81 (intraflagellar transport 81)
- LOC428417 (patched domain containing 3 like)
- MAFIP (MAFF interacting protein (pseudogene))
- NME8 (NME/NM23 family member 8)
- RHO (rhodopsin)
- SLC26A3 (solute carrier family 26 member 3)
- SLC9A3R1 (SLC9A3 regulator 1)
- SPATA7 (spermatogenesis associated 7)
- SPMIP6
- SQSTM1 (sequestosome 1)
- TEKT2 (tektin 2)
- TOMM20 (translocase of outer mitochondrial membrane 20)
- UNC119B (unc-119 lipid binding chaperone B)
- VPS13A (vacuolar protein sorting 13 homolog A)

Further genes annotated to more specific terms (1):
AK2

GO term: sperm midpiece
The highly organized segment of the sperm flagellum which begins at the connecting piece and is characterized by the presence of 9 outer dense fibers (ODFs) that lie outside each of the 9 outer axonemal microtubule doublets and by a sheath of mitochondria that encloses the ODFs and the axoneme; the midpiece terminates about one-fourth of the way down the sperm flagellum at the annulus, which marks the beginning of the principal piece.
Identifier: GO:0097225
Parent terms: is a cellular anatomical structure; part of sperm flagellum
Child terms with annotated genes: sperm mitochondrial sheath (1)
